Kinase: MOS (MOS proto-oncogene, serine/threonine kinase)
Species: Homo sapiens
Database: KEA3, PhosphoSitePlus 2021 library
Content: substrates from PhosphoSitePlus

Substrates (1):
- VIM (vimentin)
